Organism: Homo sapiens
Source: Harmonizome dataset DisGeNET Gene-Phenotype Associations
Set type: phenotype
Association: gene-phenotype associations curated from genetic association studies
Measurement: genetic association by data aggregation from genome-wide association and other genetic association studies

Genes (21):
TBX5 RPS19 RIPK4 ZBTB16 FANCD2 ERCC4 FANCE FANCB SON FANCI VAC14 FANCC RPL26 RFWD3 SALL4 SF3B4 FANCA RAD51C RSPO2 FIG4 RECQL4

Gene list: Thumb Absent
Link: https://www.disgenet.org/browser/0/1/0/C0241391
